# methylmalonic aciduria

Organism: Mus musculus
Source: Mouse Genome Informatics, Mammalian Phenotype annotations of single-gene genotypes

increased concentration of methylmalonic acid in the urine

Genes whose perturbation gives this phenotype (1):
- Mmut (methylmalonyl-Coenzyme A mutase): Mmut<tm1Pai>/Mmut<tm1Pai> PMID:14555645; Mmut<tm1.1Mrb>/Mmut<tm1.1Mrb> PMID:27519416; Mmut<tm1Pai>/Mmut<tm1.1Mrb> PMID:27519416

Identifier: MP:0030614
Parent terms: is a dicarboxylic aciduria
